Relations of Homo sapiens ZNF189 in curated interaction databases, through Pathway Commons

ZNF189 interacts with APEX1 (BioGRID) [PMID 28986522]; APOBEC3C (BioGRID) [PMID 33961781]; AURKA (IntAct/BioGRID) [PMID 24412244]; AXIN2 (IntAct/BioGRID) [PMID 24412244]; BMPR1A (IntAct/BioGRID) [PMID 24412244]; BRAF (IntAct/BioGRID) [PMID 24412244]; BUB1 (IntAct/BioGRID) [PMID 24412244]; CCDC140 (BioGRID) [PMID 33961781]; CDK3 (BioGRID) [PMID 36736316]; CIC (BioGRID) [PMID 29844126]; CTNNA1 (IntAct/BioGRID) [PMID 24412244]; DGCR8 (IntAct/BioGRID) [PMID 28514442, 33961781]; DLC1 (IntAct/BioGRID) [PMID 24412244]; ERBB2 (IntAct/BioGRID) [PMID 24412244]; FGFBP1 (BioGRID) [PMID 33961781]; GLI4 (BioGRID) [PMID 33961781]; H1-1 (IntAct/BioGRID) [PMID 26186194, 28514442, 33961781]; HNF4A (BIND) [PMID 14988562]; HNRNPL (BioGRID) [PMID 28611215]; KIAA1549 (BioGRID) [PMID 24412244]; KRAS (IntAct/BioGRID) [PMID 24412244]; KRR1 (BioGRID) [PMID 33961781]; LYN (BioGRID) [PMID 23503679]; MACROH2A2 (IntAct/BioGRID) [PMID 28514442, 33961781]; MCC (IntAct/BioGRID) [PMID 24412244].
ZNF189 interacts with NOL12 (IntAct/BioGRID) [PMID 26186194, 28514442, 33961781]; NOP2 (BioGRID) [PMID 33961781]; NOP53 (IntAct/BioGRID) [PMID 28514442, 33961781]; NOTCH2 (BioGRID) [PMID 33961781]; OASL (BioGRID) [PMID 33961781]; PMS2 (IntAct/BioGRID) [PMID 24412244]; PRR11 (IntAct/BioGRID) [PMID 26186194, 28514442]; RBM11 (IntAct) [PMID 35914814]; REXO4 (BioGRID) [PMID 33961781]; RNF4 (BioGRID) [PMID 29180619]; RPL17 (BioGRID) [PMID 33961781]; RPL23A (BioGRID) [PMID 33961781]; RPL26 (BioGRID) [PMID 33961781]; RPL28 (BioGRID) [PMID 33961781]; RPL3 (BioGRID) [PMID 33961781]; RPL30 (IntAct/BioGRID) [PMID 28514442, 33961781]; RPL4 (BioGRID) [PMID 33961781]; RPL7A (BioGRID) [PMID 33961781]; RPS6 (BioGRID) [PMID 33961781]; SMAD4 (IntAct/BioGRID) [PMID 24412244]; SRC (IntAct/BioGRID) [PMID 24412244]; STK11 (IntAct/BioGRID) [PMID 24412244]; STK3 (BioGRID) [PMID 36736316]; STK4 (BioGRID) [PMID 36736316]; SURF6 (BioGRID) [PMID 33961781].
ZNF189 interacts with TAF1 (BIND) [PMID 12808131]; ZBTB47 (BioGRID) [PMID 33961781]; ZNF2 (IntAct/BioGRID) [PMID 28514442, 33961781].